# histone H3-K9 methylation (GO:0051567)

Organism: Mus musculus
Source: miEAA, GO Annotations indirect mature

microRNAs (1):
- mmu-miR-7b-5p
